GO term: ferroxidase activity
Species: Drosophila melanogaster
Database: Gene Ontology annotations
Description: Catalysis of the reaction: 4 Fe2+ + 4 H+ + O2 = 4 Fe3+ + 2 H2O.
Identifier: GO:0004322
Parent terms: is a oxidoreductase activity, acting on metal ions, oxygen as acceptor
Aspect: molecular function
Evidence codes: EXP inferred from experiment; IDA direct assay; IEA electronic annotation; ISS sequence or structural similarity; NAS non-traceable author statement

Genes annotated directly (6):
- Mco3 (Multicopper oxidase 3): enables, IDA PMID:29684424; IEA
- Mco4 (Multicopper oxidase 4): enables, IDA PMID:40592826; IEA; ISS
- Fer1HCH (Ferritin 1 heavy chain homologue): enables, NAS PMID:16551544; IEA
- fh (frataxin): enables, EXP PMID:18540637; IEA; ISS
- Fer3HCH (Ferritin 3 heavy chain homologue): enables, NAS PMID:16551544; IEA
- Mco1 (Multicopper oxidase 1): enables, IDA PMID:22847425; IEA
